# negative regulation of cholesterol efflux

Organism: Sus scrofa
Source: Gene Ontology annotations
Aspect: biological process
Evidence codes: IEA electronic annotation

Any process that decreases the frequency, rate or extent of cholesterol efflux. Cholesterol efflux is the directed movement of cholesterol, cholest-5-en-3-beta-ol, out of a cell or organelle.

Genes annotated directly (3):
- EGF (epidermal growth factor): involved in, IEA
- MAPK3 (mitogen-activated protein kinase 3): involved in, IEA
- SHH (sonic hedgehog signaling molecule): involved in, IEA

Identifier: GO:0090370
Parent terms: is a regulation of cholesterol efflux; is a negative regulation of cholesterol transport
Regulates: negatively regulates cholesterol efflux
